Signature: Lymphoma_Ballabio10_104genes
Species: Homo sapiens
Database: GeneSigDB
Description: Table 2. Down-regulated microRNAs differentially expressed (P < 0.05) between SzS (n = 21) and CD4+ controls (n = 6) showing chromosomal location  inclusion in microRNA clusters and number of predicted target genes up-regulated in Sz.18 MicroRNAs also associated (P < 0.05) with B-cell lymphoma8 are indicated in bold.
Tissue: Lymphoma
Study organism: Human
Platform: miRNA Array
Source paper: PMID 20448109, Table21

Genes (90):
MIR186, MIR660, MIR27B, MIR142, MIR374A, MIR429, MIR181A1, MIR362, MIR484, MIR192, MIR19B1, MIR15A, MIR146A, MIR151A, MIR378A, MIR29B1, MIR500A, MIR125A, MIR342, MIR194-1, MIR215, MIR590, MIR20A, MIR20B, MIR532,
MIR141, MIR181B1, MIR422A, MIR361, MIR10A, MIR17, MIRLET7E, MIR100, MIR30E, MIR582, MIR24-1, MIR32, MIRLET7A1, MIR106A, MIR25, MIR340, MIR23A, MIR148B, MIR374B, MIR106B, MIR338, MIR223, MIR425, MIR335, MIR19A,
MIR125B1, MIR28, MIR363, MIR181C, MIR320A, MIR423, MIR30D, MIR133B, MIR103A1, MIR30B, MIR93, MIR150, MIR26B, MIR191, MIR15B, MIR29C, MIR29A, MIR455, MIR146B, MIR505, MIR652, MIR30C1, MIR376C, MIR345, MIR365A,
MIR16-1, MIR26A1, MIR27A, MIR140, MIR23B, MIR107, MIR148A, MIR30A, MIR95, MIR31, MIR99B, MIR22, MIR128-1, MIR18A, MIR185
